Relations of Homo sapiens CHST3 in curated interaction databases, through Pathway Commons

CHST3 interacts with AVP (IntAct/BioGRID) [PMID 28514442, 33961781]; C1QTNF7 (BioGRID) [PMID 33961781]; C1orf54 (BioGRID) [PMID 33961781]; CLEC12B (BioGRID) [PMID 33961781]; CRP (IntAct/BioGRID) [PMID 28514442, 33961781]; ELAVL1 (BioGRID) [PMID 19322201]; MSMB (BioGRID) [PMID 33961781]; OFD1 (IntAct/BioGRID) [PMID 27173435]; PDGFRA (BioGRID) [PMID 33961781]; PTCH1 (IntAct/BioGRID) [PMID 28514442, 33961781]; SCGB2A2 (IntAct/BioGRID) [PMID 28514442, 33961781]; TGOLN2 (BioGRID) [PMID 35696571]; VIRMA (BioGRID) [PMID 29507755].